Set: Anxiety Disorders
Species: Homo sapiens
Database: Enrichr library PhenGenI Association 2021
Set type: genes mapped to variants associated with a trait
Resource: https://www.ncbi.nlm.nih.gov/gap/phegeni

Genes (46):
- RPS6KA5 (ribosomal protein S6 kinase A5)
- GAP43 (growth associated protein 43)
- PLPPR5 (phospholipid phosphatase related 5)
- TAS2R38 (taste 2 receptor member 38)
- RPS18P2 (ribosomal protein S18 pseudogene 2)
- AHCTF1P1 (AT-hook containing transcription factor 1 pseudogene 1)
- ARL5A (ARF like GTPase 5A)
- RPS2P27 (ribosomal protein S2 pseudogene 27)
- ELL2P4 (elongation factor for RNA polymerase II 2 pseudogene 4)
- SMAD1-AS2 (SMAD1 antisense RNA 2)
- RPS20P22 (ribosomal protein S20 pseudogene 22)
- PES1P1 (pescadillo ribosomal biogenesis factor 1 pseudogene 1)
- KCNK9 (potassium two pore domain channel subfamily K member 9)
- WNT7A (Wnt family member 7A)
- LINC03042 (long independently transcribed non-coding RNA 3042)
- CAMKMT (calmodulin-lysine N-methyltransferase)
- SNX7 (sorting nexin 7)
- ERG (ETS transcription factor ERG)
- AJAP1 (adherens junctions associated protein 1)
- DUSP29 (dual specificity phosphatase 29)
- MMAA (metabolism of cobalamin associated A)
- GTF3AP4 (general transcription factor IIIA pseudogene 4)
- YBX1P3 (Y-box binding protein 1 pseudogene 3)
- LINC01134 (long independently transcribed non-coding RNA 1134)
- HNRNPA1P55 (heterogeneous nuclear ribonucleoprotein A1 pseudogene 55)
- LINC00620 (long independently transcribed non-coding RNA 620)
- LINC00578 (long independently transcribed non-coding RNA 578)
- MIR891A (microRNA 891a)
- LOC152225
- VENTXP7 (VENT homeobox pseudogene 7)
- PKD1L1 (polycystin 1 like 1, transient receptor potential channel interacting)
- VAV3 (vav guanine nucleotide exchange factor 3)
- GUCY1A2 (guanylate cyclase 1 soluble subunit alpha 2)
- RNY4P22 (RNY4 pseudogene 22)
- LINC02393 (long independently transcribed non-coding RNA 2393)
- CXCL1 (C-X-C motif chemokine ligand 1)
- COL22A1 (collagen type XXII alpha 1 chain)
- AASDHPPT (aminoadipate-semialdehyde dehydrogenase-phosphopantetheinyl transferase)
- TMEM132D (transmembrane protein 132D)
- OR8A1 (olfactory receptor family 8 subfamily A member 1)
- TBR1 (T-box brain transcription factor 1)
- OR7H2P (olfactory receptor family 7 subfamily H member 2 pseudogene)
- NEB (nebulin)
- MOXD2P (monooxygenase DBH like 2, pseudogene)
- HSPE1P20 (heat shock protein family E (Hsp10) member 1 pseudogene 20)
- MFAP3L (microfibril associated protein 3 like)
